Organism: Xenopus laevis
Source: Gene Ontology annotations
Aspect: molecular function
Evidence codes: IEA electronic annotation

Genes annotated directly (2):
- papss1.L (3'-phosphoadenosine 5'-phosphosulfate synthase 1 L homeolog): enables, IEA
- papss2.S (3'-phosphoadenosine 5'-phosphosulfate synthase 2 S homeolog): enables, IEA

GO term: sulfate adenylyltransferase (ATP) activity
Catalysis of the reaction: sulfate + ATP + H+ = adenosine 5'-phosphosulfate + diphosphate.
Identifier: GO:0004781
Synonyms: ATP:sulfate adenylyltransferase activity; sulphate adenylyltransferase (ATP) activity
Parent terms: is a sulfate adenylyltransferase activity
